Organism: Escherichia coli K-12
Source: Gene Ontology annotations
Aspect: molecular function
Evidence codes: EXP inferred from experiment; IDA direct assay; IEA electronic annotation

Genes annotated directly (1):
- pyrB: enables, EXP PMID:13319326; IEA

Complexes and other annotated entities (1):
- Aspartate carbamoyltransferase complex: enables, IDA PMID:22906065

GO term: aspartate carbamoyltransferase activity
Catalysis of the reaction: L-aspartate + carbamoyl phosphate = N-carbamoyl-L-aspartate + H+ + phosphate.
Identifier: GO:0004070
Parent terms: is a carboxyl- or carbamoyltransferase activity
